Organism: Homo sapiens
Source: Harmonizome dataset DisGeNET Gene-Disease Associations
Set type: disease
Association: gene-disease associations curated from genetic association studies
Measurement: genetic association by data aggregation from genome-wide association and other genetic association studies

Genes (83):
- BUB1B (BUB1 mitotic checkpoint serine/threonine kinase B)
- MYH7 (myosin heavy chain 7)
- CDC42 (cell division cycle 42)
- RECQL4 (RecQ like helicase 4)
- IKZF1 (IKAROS family zinc finger 1)
- CARMIL2 (capping protein regulator and myosin 1 linker 2)
- LRBA (LPS responsive beige-like anchor protein)
- BCL11B (BCL11 transcription factor B)
- HLA-A (major histocompatibility complex, class I, A)
- SP110 (SP110 nuclear body protein)
- AICDA (activation induced cytidine deaminase)
- MAGT1 (magnesium transporter 1)
- STAT5B (signal transducer and activator of transcription 5B)
- ACTR2 (actin related protein 2)
- IL2RA (interleukin 2 receptor subunit alpha)
- HLA-C (major histocompatibility complex, class I, C)
- RAG2 (recombination activating 2)
- B2M (beta-2-microglobulin)
- PIK3R1 (phosphoinositide-3-kinase regulatory subunit 1)
- IFNG (interferon gamma)
- IL21R (interleukin 21 receptor)
- LIG4 (DNA ligase 4)
- MSN (moesin)
- MTA2 (metastasis associated 1 family member 2)
- KNSTRN (kinetochore localized astrin (SPAG5) binding protein)
- RFXANK (regulatory factor X associated ankyrin containing protein)
- DOCK8 (dedicator of cytokinesis 8)
- UNC119 (unc-119 lipid binding chaperone)
- MTHFD1 (methylenetetrahydrofolate dehydrogenase, cyclohydrolase and formyltetrahydrofolate synthetase 1)
- PRKDC (protein kinase, DNA-activated, catalytic subunit)
- PLAA (phospholipase A2 activating protein)
- ADA2 (adenosine deaminase 2)
- CD70 (CD70 molecule)
- PGM3 (phosphoglucomutase 3)
- PNP (purine nucleoside phosphorylase)
- IKBKG (inhibitor of nuclear factor kappa B kinase regulatory subunit gamma)
- ARPP21 (cAMP regulated phosphoprotein 21)
- STAT1 (signal transducer and activator of transcription 1)
- ATN1 (atrophin 1)
- CORO1A (coronin 1A)
- ERCC2 (ERCC excision repair 2, TFIIH core complex helicase subunit)
- TFRC (transferrin receptor)
- ADA (adenosine deaminase)
- IL17A (interleukin 17A)
- MALT1 (MALT1 paracaspase)
- STK4 (serine/threonine kinase 4)
- RAD54L (RAD54 like)
- ZAP70 (zeta chain of T cell receptor associated protein kinase 70)
- IL2RG (interleukin 2 receptor subunit gamma)
- DOCK2 (dedicator of cytokinesis 2)
- CD3G (CD3 gamma subunit of T-cell receptor complex)
- POMP (proteasome maturation protein)
- BCL10 (BCL10 immune signaling adaptor)
- CTLA4 (cytotoxic T-lymphocyte associated protein 4)
- TTC7A (tetratricopeptide repeat domain 7A)
- STIM1 (stromal interaction molecule 1)
- NFKB1 (nuclear factor kappa B subunit 1)
- RAC2 (Rac family small GTPase 2)
- RIPK1 (receptor interacting serine/threonine kinase 1)
- ACP5 (acid phosphatase 5, tartrate resistant)
- MYOC (myocilin)
- NFKBIA (NFKB inhibitor alpha)
- WIPF1 (WAS/WASL interacting protein family member 1)
- IKBKB (inhibitor of nuclear factor kappa B kinase subunit beta)
- ANGPTL2 (angiopoietin like 2)
- ITK (IL2 inducible T cell kinase)
- DCLRE1C (DNA cross-link repair 1C)
- NHEJ1 (non-homologous end joining factor 1)
- RHOH (ras homolog family member H)
- ARPC1B (actin related protein 2/3 complex subunit 1B)
- CD27 (CD27 molecule)
- TNFRSF4 (TNF receptor superfamily member 4)
- RASGRP1 (RAS guanyl releasing protein 1)
- RFX5 (regulatory factor X5)
- AK2 (adenylate kinase 2)
- LAT (linker for activation of T cells)
- LCK (LCK proto-oncogene, Src family tyrosine kinase)
- STAT5A (signal transducer and activator of transcription 5A)
- CARD11 (caspase recruitment domain family member 11)
- PIK3CD (phosphatidylinositol-4,5-bisphosphate 3-kinase catalytic subunit delta)
- RAG1 (recombination activating 1)
- ICOS (inducible T cell costimulator)
- ORAI1 (ORAI calcium release-activated calcium modulator 1)

Gene set: Combined Immunodeficiency
Link: https://www.disgenet.org/browser/0/1/0/C0494261
